Organism: Gallus gallus
Source: Gene Ontology annotations
Aspect: molecular function
Evidence codes: IEA electronic annotation

Genes annotated directly (1):
- ALDH7A1: enables, IEA

GO term: L-aminoadipate-semialdehyde dehydrogenase [NAD(P)+] activity
Catalysis of the reaction: (S)-2-amino-6-oxohexanoate + NAD(P)+ + H2O = L-2-aminoadipate + NAD(P)H + 2 H+.
Identifier: GO:0004043
Synonyms: L-aminoadipate-semialdehyde dehydrogenase activity
Parent terms: is a aldehyde dehydrogenase [NAD(P)+] activity
